resistance to chemicals: decreased (hygromycin B)
Nakaseomyces glabratus CBS 138, Candida Genome Database phenotype annotations

Parent terms: is a resistance to chemicals: decreased

Genes whose perturbation gives this phenotype (4):
- ANP1 (Anp1p): null, haploid, classical genetics PMID:23720756
- TRK1 (Trk1p): null, haploid, classical genetics PMID:27058598
- SYN8 (syntaxin): null, haploid, classical genetics PMID:33644045
- MNN11 (alpha-1,6-mannosyltransferase): null, haploid, classical genetics PMID:23720756
